Transcription factor: JUN (Jun proto-oncogene, AP-1 transcription factor subunit) (part 6 of 11)
Species: Homo sapiens
Database: UniBind robust binding sites
Method: ChIP-seq peaks with a well-placed motif match, within 1000 bases of a transcription start site; from most of the collection's experiments

Genes with a site, most supported first, continued:
ENSG00000252211, RPS5, MIR4754, AC012313.9, ENSG00000236790, GRHL1, RN7SKP168, OSR1, TTC32, ENSG00000271991, PFN4, ENSG00000276087, MAPRE3, PREB, LINC01460, RASGRP3, STRN, CYP1B1-AS1, SOS1, C1GALT1C1L, DYNC2LI1, CRIPT, PIGF, LOC100422418, PNO1,
DNAAF10, SMANTIS, TIA1, LINC01143, MCEE, MPHOSPH10, LINC01291, TCF7L1, C2orf68, KRCC1, ZNF892, ENSG00000289370, LINC03052, MAP4K4, IL1R2, MRPS9-AS1, NCK2, ZC3H8, IL1B, IL1RN, ZNG1B, CFAP221, TMEM177, PTPN4, UGGT1,
SPOPL, ENSG00000228043, TEX41, RBM43, ARL5A, AC079790.1, GCA, TTC21B, KLHL41, DCAF17, METTL8, DLX2-DT, ENSG00000213962, ENSG00000236153, COL5A2, MARS2, CASP10, CARF, WDR12, PARD3B, AC079610.1, BARD1, SNHG31, IGFBP2, GMPPA,
AC053503.5, ENSG00000283451, PSMD1, ECEL1P2, UBE2F, UBE2F-SCLY, ILKAP, TRIB3, CENPB, ADRA1D, ISM1, AL035045.1, SNORD17, ENSG00000175170, COMMD7, FER1L4, NORAD, TGIF2-RAB5IF, AL109614.1, AL391095.3, AL118522.1, PIGT, ELMO2, LOC100131496, PREX1,
ZFAS1, STX16, NELFCD, ENSG00000285091, CTSZ, MRGBP, TCFL5, ENSG00000236527, PTK6, TIAM1, EVA1C, ENSG00000238220, ENSG00000223741, KCNJ6, PRDM15, XKR3, HDHD5, HDHD5-AS1, CECR2, AC007326.2, DGCR5, SLC25A1, DGCR6L, AC007663.3, SNAP29,
P2RX6, ENSG00000284130, MIR130B, IGLV9-49, ASPHD2, ENSG00000231369, AL008638.3, Z93930.3, OSM, AL008719.1, MCM5, NCF4-AS1, BAIAP2L2, DNAL4, CBX7, A4GALT, TSPO, PHF21B, LOC124905143, HDAC10, CR559946.1, SBF1, LINC01986, CRBN, LMCD1,
ENSG00000227110, PRRT3-AS1, BRK1, RPL32, EAF1, METTL6, ENSG00000249786, ZNF621, ENSG00000289558, ZNF852, NME6, ENSG00000289043, RNF123, TUSC2, ENSG00000280422, CHDH, IL17RB, AC097358.2, DNASE1L3, SAMMSON, FAM86DP, LINC02018, ZNF717, MTHFD2P1, LINC00973,
AC117509.1, ABHD10, C3orf52, TIMMDC1, ENSG00000272662, HEG1, LOC124909425, ALDH1L1, ALDH1L1-AS2, PLXNA1, MCM2, MGLL, RNU2-37P, RUVBL1-AS1, PCCB, STAG1, STAG1-DT, DBR1, PAQR9, PAQR9-AS1, PLSCR2, TM4SF18, EEF1A1P45, ERICH6, ERICH6-AS1,
AC068985.1, LXN, TTC14, TTC14-DT, AC083801.2, ABCC5, ENSG00000272721, P3H2-AS1, MB21D2, LINC01972, LINC01968, ENSG00000282206, ENSG00000289929, UBXN7-AS1, PCGF3, FGFR3, AL121750.1, DOK7, RNA5SP155, HS3ST1, ENSG00000287778, NKX3-2, RELL1, KCTD8, LOC124900886,
RNU6-197P, LOC105377261, RNU6-784P, DCK, RASSF6, CDKL2, FAM47E, FGF5, HPSE, KLHL8, SPP1, RPL21P49, DKK2, OSTC, ENSG00000288913, ELOVL6, TNIP3, ENSG00000280711, GAB1, AC092435.1, MIR4799, MND1, MAP9, FNIP2, LINC01179,
ENSG00000229204, ENSG00000286256, CYP4V2, FLJ38576, ENSG00000188002, SDHAP3, ANKRD33B, ENSG00000251196, ANKH, ENSG00000272057, ENSG00000250247, PRDM9, NPR3, AGXT2, SKP2, LMBRD2, CPLANE1, LIFR, ENSG00000248092, MOCS2, MOCS2-DT, SNX18, CCNO, CCNB1, AC010273.2,
ENC1, WDR41, FAM151B, FAM151B-DT, MIR4280, ENSG00000287180, EPB41L4A-AS3, KCNN2, PRR16, LMNB1, LMNB1-DT, AC011416.3, ENSG00000250603, PCBD2, ENSG00000279799, AC106791.2, PROB1, DNAJC18, STING1, ENSG00000249689, ENSG00000254363, WDR55, PCDHAC2, AC010223.1, GM2A,
LINC01470, MRPL22, HAVCR2, UBLCP1, ENSG00000288764, ADRA1B, RANBP17, FGF18, GRK6, ENSG00000279821, B4GALT7, GFPT2, LINC01600, LINC02521, PPP1R3G, FARS2-AS1, AL139095.5, SMIM13, PHACTR1, NOL7, ENSG00000261071, ENSG00000287626, DTNBP1, NHLRC1, RNU6-263P,
MBOAT1, ALDH5A1, HFE, BTN3A2, GPR89P, H4C11, TCF19, DDAH2, C2, PBX2, TAP1, SLC39A7, RXRB, MIR3934, IP6K3, MIR5690, TREM1, PGC, TAF8, RPL7L1, DRC5, TRAM2-AS1, ENSG00000216775, GSTA4, RN7SK,
ENSG00000231441, LINC00472, ENSG00000239626, LOC124901509, HMGN3-AS1, CEP162, PNRC1-DT, HACE1, ENSG00000271099, PREP, ENSG00000286084, FYN, FYN-DT, HDAC2, FRK, SLC18B1, MAP3K5-AS1, LOC124900217, CITED2, PEX3, PLAGL1, ENSG00000220347, MRPL18, TCP1, Z97205.1,
RNU6-730P, RPS6KA2-IT1, RPS6KA2, THBS2, LINC00574, GNA12, ENSG00000290106, HOXA4, AC005154.4, KBTBD2, INHBA, URGCP-MRPS24, LOC124900240, ENSG00000280890, ZNF92, TPST1, AUTS2, PMS2P7, STAG3L3, BCL7B, CLDN3, METTL27, SEMA3C, ZKSCAN5, CYP3A51P,
ENSG00000290682, SLC12A9, SLC12A9-AS1, UFSP1, ACHE, SERPINE1, LOC105375440, RBM28, RNU7-27P, ENSG00000273270, OPN1SW, SMKR1, TRIM24, TRBV12-2, TRBJ2-1, TRBJ2-2, TRBJ2-2P, TRBD2, RN7SL521P, ZNF746, ATG9B, LOC105375610, NCAPG2, DYNC2I1, MCPH1,
MCPH1-DT, PDGFRL, REEP4, PDLIM2, DPYSL2, ELP3, POFUT3, TTI2, SNORD13, RNF122, RAB11FIP1, ASH2L, AC067817.1, RPL7AP80, AC103724.3, SOX17, TERF1, LINC01607, AC060765.1, LRRCC1, TRIQK, CCNE2, PLEKHF2, UBR5, AC025370.1,
ENSG00000253997, SACK1A, ENSG00000253258, LOC105375750, ENSG00000253543, ENSG00000254255, MIR4664, PLPP6, TTC39B, AL591222.1, ELAVL2, AL161628.1, UBE2R2-AS1, RN7SKP114, CA9, AL133410.1, MELK, CEMIP2, ABHD17B, C9orf85, CYP1D1P, GKAP1, LOC124900638, QNG1, AL353743.2,
KIF27P2, CARD19, LOC101927993, PTCH1, LOC158434, AL133477.2, AL589843.1, TGFBR1, NIPSNAP3A, CTNNAL1, SVEP1, GNG10, INIP, BSPRY, AL138895.1, DELEC1, C5, NCS1, PRRT1B, NTNG2, GFI1B, DKFZP434A062, ENTPD2, NSMF, PLCXD1,
LINC00102, ENSG00000282840, ACE2, MAGEB2, AL592164.1, ENSG00000289570, ENSG00000223714, MIR222, SYP, APEX2, RRAGB, SPIN2B, AL022157.1, FOXO4, FTX, RPS6KA6, HDX, LOC100420247, BEX2, ENSG00000224031, PSMD10, ATG4A, LINC01285, RNF113A, NDUFA1,
ENOX2, ATP11C, PLXNB3, PLXNA3, LAGE3, DKC1, NOC2L, ENSG00000228037, LINC01134, RNU6-304P, EFHD2, LOC124903852, FBLIM1, PADI4, KLHDC7A, ALPL, E2F2, STPG1, NIPAL3, TMEM50A, ZDHHC18, TRNP1, ENSG00000233975, PPP1R8, ENSG00000286433,
RPA2, SERINC2, RNU6-40P, PPIE, CITED4, SCMH1, ENSG00000204060, ENSG00000287587, GUCA2A, AC099795.1, AL139289.3, B4GALT2, SNORD38A, ZSWIM5, RPSAP65, PGM1, ENSG00000288804, AK4, ENSG00000248458, AC092807.1, ENSG00000235501, ENSG00000225938, SORT1, AL355310.1, ENSG00000228420,
PTPN22, OLFML3, LINC02868, MAN1A2, RNVU1-19, AC253572.2, AC239800.2, POLR3GL, ANKRD34A, TXNIP, SETDB1, SLC27A3, EFNA4, EFNA4-EFNA3, ENSG00000203761, RXFP4, AL590666.3, SH2D2A, ARHGEF11, LINC01133, PIGM, DDR2, FAM78B, ENSG00000288139, ENSG00000289573,
DHX9, ENSG00000232212, AL691482.3, AC092810.3, SNX25P1, LPGAT1, LPGAT1-AS1, AL606468.1, PACC1, TGFB2, ENSG00000232480, H3-3A, ENSG00000272562, RNA5SP18, GPR137B, MTR, NLRP3, DIP2C-AS1, LINC02669, AKR1C4, ASB13, GATA3, OPTN, CCDC3, ENSG00000289266,
HACD1, ENSG00000289350, RAB18, ENSG00000271335, LOC105378289, ENSG00000231187, ZWINT, LOC124902546, CABCOCO1, JMJD1C-AS1, ENSG00000228065, KIFBP, CDH23, VSIR, RNU6-129P, LDB3, ENSG00000270874, ENSG00000275693, PPP1R3C, ENSG00000288844, ELOVL3, STN1, LOC105378482, RAB11FIP2, CASC2,
PRDX3, ENSG00000234569, FAM53B, C10orf143, PAOX, ENSG00000254536, PGGHG, KCNQ1, TRIM6, OR56B3P, WEE1, ENSG00000254554, LYVE1, GALNT18-AS1, SOX6, UEVLD, ENSG00000273677, EIF3M, TTC17, AC087276.2, AC068205.2, TSPAN18, AC116021.1, AC018410.2, ASRGL1,
AP003306.2, AP003064.1, FLRT1, AP000721.2, VEGFB, AP001453.1, CDC42BPG, CCDC85B, MRPL11, PPP1CA, ACY3, NDUFS8, GLTC1, ALG1L9P, P4HA3, P4HA3-AS1, ENSG00000286943, ENSG00000255326, TSKU, RNU6-560P, RAB38, MRE11, ANKRD49, ENDOD1, CCDC82,
AP002433.1, NPAT, ATM, AP003123.1, LAYN, SIK2, HTR3A, IL10RA, ARCN1, CBL, ENSG00000289553, OAF, TLCD5, ENSG00000229386, ENSG00000290695, ACAD8, THYN1, LINC00940, LOC124902860, GALNT8, GAU1, RN7SL391P, LAG3, KLRD1, WBP11,
C12orf60, PLEKHA5, LINC02909, FAR2-AS1, ADCY6, ADCY6-DT, C1QL4, ENSG00000257531, SCN8A, ACVRL1, NR4A1AS, COPZ1, GDF11, IL23A, INHBE, DTX3, OS9, CDK4, LINC03235, LOC105369187, HELB, GRIP1, SAXO6, KCNMB4, ZFC3H1,
AC089984.1, GLIPR1L1, AC121761.2, PHLDA1, ENSG00000266923, PLXNC1, GAS2L3, C12orf75-AS1, ENSG00000289344, KCTD10, NOS1, SUDS3, LOC124903031, CDK2AP1, RIMBP2, ENSG00000280217, SNORA49, PGAM5, TPTE2-AS1, GJB2, RPLP1P13, SUGT1P3, ENOX1, AL162713.1, AL162713.2,
LRRC63, INTS6, PCDH17, KCTD12, SCEL, RBM26, RBM26-AS1, LINC00410, NALCN-AS1, BIVM, ENSG00000227248, ENSG00000236053, RAB20, GAS6, GAS6-DT, ENSG00000259068, TRAJ24, TRAJ23, REM2, CDH24, LOC105370705, ZFHX2, THTPA, AP1G2, EMC9,
ARHGAP5, ENSG00000258655, CFL2, MIPOL1, RPL36AL, MGAT2, KLHDC1, MIR6076, GNG2, AL352979.4, DDHD1, DDHD1-DT, CGRRF1, TMEM260, AL161756.1, FUT8, ENSG00000276116, GALNT16, AL359317.1, VASH1, ENSG00000258569, CIPC, ENSG00000259164, HISLA, AL512791.1,
RPS6KA5, DICER1-AS1, BDKRB1, BCL11B, LOC124903422, WDR20, TNFAIP2, MTA1, MTA1-DT, IGHV4-80, UBE3A, ENSG00000259300, SLC12A6, BMF, RNA5SP392, RHOV, ENSG00000274798, MGA, AC051619.6, RFX7, AC009269.3, NR2E3, CELF6, NEO1, EDC3,
NEIL1, MAN2C1, ENSG00000260274, ENSG00000259562, HYKK, PSMA4, MEX3B, HOMER2, NTRK3, DET1, LOC105371031, KIF7, ZNF710, SLCO3A1, AC106028.2, AC106028.4, LETR1, AC012409.1, SYNM, ENSG00000259475, AXIN1, ENSG00000278987, GFER, NTHL1, TSC2,
PGP, HCFC1R1, THOC6, LOC100128770, IFT38, AC012178.1, ENSG00000261617, ENSG00000262420, MIR193BHG, MIR365A, NTAN1, ENSG00000260430, GDE1, AC005632.3, PDZD9, EEF2K, AC008870.1, ENSG00000290680, ASPHD1, LOC112694756, ENSG00000261487, TGFB1I1, NKD1, AC007728.3, ENSG00000279344,
GNAO1, GNAO1-DT, MT1A, PLLP, CX3CL1, CKLF, CKLF-CMTM1, B3GNT9, COG4, SF3B3, ENSG00000261348, RFWD3, TMPOP2, AC025287.2, GABARAPL2, ENSG00000197943, PIEZO1, DEF8, PITPNA-AS1, SERPINF1, ENSG00000279562, ENSG00000272911, ZNF594, ZNF594-DT, RABEP1,
MED31, C17orf100, AC113189.3, ENSG00000288993, RNF222, COX10, COX10-DT, ENSG00000279567, TRIM16L, ENSG00000262681, SNORD42B, FLOT2, AC024267.6, NUFIP2, RNU6-1034P, ENSG00000264164, MYO1D, LOC101927369, DHRS11, MRPL45, THRA, ENSG00000278918, KRT10-AS1, P3H4, KLHL11,
GHDC, PSMC3IP, AC067852.5, RUNDC3A, HIGD1B, C1QL1, FMNL1, ENSG00000267121, KPNB1, KPNB1-DT, HOXB-AS1, HOXB7, LINC03057, UBE2Z, ENSG00000248278, AC027801.3, H1-9P, ENSG00000267526, ENSG00000279880, KCNJ16, SOX9, SOX9-AS1, CDC42EP4, SNHG16, AC015802.4,
ST6GALNAC2, ENSG00000289922, TIMP2, CBX2, RNF213, DUS1L, FASN, CCDC57, MIR6787, CLUL1, EMILIN2, ENSG00000289061, LPIN2, ARHGAP28, LOC124900409, RAB12, NDUFV2-AS1, TWSG1, TWSG1-DT, AP001033.3, AP005271.1, ABHD3, MIB1, AC011731.1, LINC02958,
ZNF521, CDH2-AS1, DSG2, DTNA-AS1, SETBP1, HDHD2, ELAC1, ENSG00000267699, C18orf54, STARD6, ZCCHC2, ENSG00000289131, ZNF516, ZNF516-DT, ENSG00000266256, NDUFS7, BTBD2, TLE6, HMG20B, SH3GL1, HDGFL2, FUT5, TRAPPC5, MARCHF2, ZNF699,
ANGPTL6, PPAN, PPAN-P2RY11, DNMT1, ICAM1, ZNF44, TNPO2, GCDH, DAND5, NACC1, MIR1199, ADGRL1, ADGRE3, HACL2, ENSG00000288618, AC008894.1, CHERP, AC008764.6, OCEL1, NR2F6, FCHO1, ENSG00000064489, RFXANK, BORCS8, AC008507.2,
LSR, ZNF790, ZNF383, PPP1R14A, ZFP36, SHKBP1, LTBP4, CEACAM21, AC243960.1, RPS19, LYPD3, ETHE1, ZNF224, MIR4531, ENSG00000236807, BCAM, MIR330, PPP5C, PLA2G4C, AC022154.1, RASIP1, RUVBL2, RNU6-841P, ENSG00000142539, KLK8,
ZNF808, ZNF761, TPM3P9, CCDC106, ZNF805, ZNF530, ZNF544, ENSG00000283515, ENSG00000233684, ITGB1BP1, KCNS3, RDH14, RHOB, ENSG00000290108, AC018742.1, ENSG00000224361, DNMT3A, TMEM214, SUPT7L, SLC4A1AP, BIRC6, TTC27, VIT, ENSG00000285925, ENSG00000290100,
THUMPD2, PKDCC, PPM1B, SIX2, SRBD1, AHSA2P, VPS54, ARHGAP25, OR7E91P, SMYD5, AC073046.1, WDR54, ENSG00000159239, C2orf81, MOGS, AC005041.5, POLE4, EVA1A, ENSG00000270532, ATOH8, CD8A, EIF2AK3-DT, NEURL3, LMAN2L, CNOT11,
ENSG00000281162, AC018802.2, GCC2-AS1, AC011753.2, RN7SL297P, ENSG00000234997, AC104653.2, CCDC93, ENSG00000279227, EN1, RPS17P7, ARHGEF4, ARHGEF4-AS1, FAM168B, LINC03124, DARS1-AS1, LOC124900532, TNFAIP6, BAZ2B-AS1, ENSG00000230918, GALNT3, LINC01124, SP5, GAD1, DLX2,
AC078883.2, AC016737.2, LINC01960, LNPK, HOXD11, LINC01116, LINC01117, GLS, STAT4-AS1, AC011997.1, MPP4, CMKLR2, LOC105373854, ENSG00000228111, MARCHF4, CTDSP1, AC010735.2, COL4A4, RAMP1, PER2, GPR35, SIRPA, EBF4, PANK2, ENSG00000229539,
AL050403.2, LOC102606466, AL133331.1, DZANK1, POLR3F, CFAP61, CRNKL1, ENSG00000234832, CST2, ENSG00000282870, ENSG00000283123, BCL2L1, E2F1, GSS, EIF6, LBP, SNORA71A, ACTR5, GTSF1L, R3HDML-AS1, KCNK15, ENSG00000234967, STAU1, ZNFX1, SNORD12C,
ENSG00000274760, ENSG00000277830, PELATON, STX16-NPEPL1, LOC105372725, AP003900.1, ENSG00000232855, LINC00161, IFNAR2, IFNAR2-IL10RB, DNAJC28, CHAF1B, HMGN1, MX1, LINC00112, LINC00479, PKNOX1, ENSG00000237864, TRAPPC10, ENSG00000273796, SLC19A1, ENSG00000290931, RPL8P5, LINC00896, LRRC74B,
ENSG00000206145, ENSG00000290799, ENSG00000284630, ENSG00000249333, IGLV6-57, RAB36, MIR3199-2, MIR3199-1, ENSG00000289888, RNF215, MTFP1, SELENOM, ENSG00000213888, HMGXB4, MYH9-DT, KCTD17, DMC1, AL021707.7, JTBP1, CCDC134, RRP7BP, SULT4A1, PNPLA3, CELSR1, ENSG00000288754,
MAPK12, ENSG00000291007, JAGN1, CIDECP1, VHL, LOC105376975, ENSG00000228956, THRB, ENSG00000228791, ENSG00000271943, RBMS3, CMTM8, AC097639.1, VILL, XYLB, KIF9, RPS27P30, PLXNB1, UQCRC1, MST1, MST1R, AC105935.1, MIR6872, HYAL2, ENSG00000279144,
ERC2, TASOR, PDHB, MAGI1, AC134508.2, AC108690.1, NSUN3, DHFR2, CBLB, ENSG00000288848, ENSG00000241257, PLCXD2, ENSG00000242770, LOLI1, GSK3B, HGD, HCLS1, PARP14, ADCY5, KALRN, ITGB5, ENSG00000244300, RPL32P3, LINC02014, ENSG00000240006,
IL20RB, PCOLCE2, PLSCR4, AC117386.2, P2RY1, MME, PLCH1, C3orf80, SPTSSB, LINC01322, ZBBX, KLHL6, DVL3, C3orf70, ENSG00000283390, LOC101929106, TMEM44, ENSG00000229334, XXYLT1-AS2, RN7SL36P, ENSG00000224614, PIGX, CEP19, MELTF-AS1, AC139887.1,
ASPNAT, LRPAP1, EVC2, LINC02482, S100P, ENSG00000279859, SORCS2, ENSG00000290015, FAM86KP, RAB28, CC2D2A, KCNIP4, PPARGC1A, KLHL5, FRYL, SGCB, IGFBP7, IGFBP7-AS1, AC111197.1, UGT2B10, UTP3, MTHFD2L, NAAA, AC073840.1, CDS1,
ENSG00000289034, ENSG00000249755, ENSG00000249599, MIR3684, ADH5, LOC100507053, PITX2, PRSS12, LINC01091, PGRMC2, AC112236.2, DCLK2, LRBA, TMEM154, ENSG00000249623, ENSG00000198948, LINC01098, AC108142.1, CASP3, TERT, FBXL7, RNA5SP180, LOC646012, PURPL, RNU6-363P,
RNU6-1079P, AC025754.1, SPEF2, MIR580, CPLANE1-AS1, EGFLAM, EGFLAM-AS4, ENSG00000249071, RICTOR, ENSG00000289196, RIMOC1, ANXA2R, ZBTB35, CCNO-DT, ENSG00000248727, PART1, ENSG00000273701, ENSG00000275634, RPL35AP14, ADAMTS6, KGD4, MCCC2, PTCD2, SCAMP1, SCAMP1-AS1,
NR2F1-AS1, RHOBTB3, ERAP2, ENSG00000251513, PJA2, MCC, TRIM36, ZNF474, ENSG00000247311, ENSG00000249996, ZNF608, AC063976.1, P4HA2, PDLIM4, ATP6V0E1P1, JADE2, RNU6-1148P, KDM3B, RNU5B-4P, ENSG00000283155, IK, NDUFA2, MIR3655, PCDHA13, ENSG00000278901,
AC005618.1, DELE1, PRELID2, C5orf46, HMGXB3, TIGD6, GEMIN5, MED7, CYFIP2, IL12B, ENSG00000253978, NEURL1B, SIMC1, TMED9, ZFP2, CNOT6, TRIM7, SERPINB9, CDYL, CDYL-AS1, ELOVL2, ELOVL2-AS1, ENSG00000219314, DEK, DCDC2,
AL133268.3, ENSG00000217805, CARMIL1, SLC17A1, H2AC4, H1-4, H1-3, H3C10, HCG15, HLA-A, ENSG00000227766, DDX39BP2, RNF39, C6orf136, VARS2, CCHCR1, POU5F1, EHMT2, LINC03219, ENSG00000289559, RGL2, ITPR3, FANCE, RPL10A, ARMC12,
ENSG00000232909, ENSG00000285888, MIR4462, DNAH8, ENSG00000236355, SAYSD1, FOXP4-AS1, ATP6V0CP3, DNPH1, LOC124901321, RCAN2, RPL36P10, TRAM2, LRRC1, ENSG00000218483, ENSG00000231533, TBX18, ENSG00000287294, ENSG00000213204, CFAP206, CNR1, POPDC1, POPDC1-AS1, SEC63, RNU6-653P,
ZBTB24, ZBTB24-DT, Z99289.3, CALHM4, RNF217-AS1, HEY2-AS1, ENPP1, EYA4, LINC01010, REPS1, ABRACL, ENSG00000288551, ENSG00000216811, UST, DCPH1, RMND1, ENSG00000292246, AL031121.3, AL135910.1, SNORA80D, KDELR2, LOC101927609, ENSG00000283321, SP8, RAPGEF5,
ENSG00000289109, ENSG00000234999, ENSG00000225264, DPY19L2P3, ENSG00000287249, ENSG00000289403, AC023669.1, PHKG1, ENSG00000289108, RABGEF1, AC027644.3, CCL24, ENSG00000227038, PTPN12, ADAM22, SDHAF3, BHLHA15, TECPR1, NYAP1, GIGYF1, IFT22, AC005046.1, ANKRD7, WASL, WASL-DT,
METTL2B, ATP6V1F, FLNC-AS1, ZC3HC1, ENSG00000274500, AC083862.2, PTN, TCAF1, ZNF777, ENSG00000214106, ERICH1, FAM86B3P, AF131215.7, GATA4, ZDHHC2, SLC7A2, MTUS1-DT, ENSG00000245281, AC100861.2, LOXL2-AS1, PBK, LOC100130612, TCIM, RPL17P30, CEBPD,
RNA5SP531, ENSG00000253702, ENSG00000286878, RGS20, NKAIN3, ENSG00000285971, TRAM1, HNF4G, ZFHX4, PKIA-AS1, PAG1, DECR1, RUNX1T1, CIBAR1, CIBAR1-DT, TMEM67, RPS4XP10, CPQ, SPAG1, AC027373.1, ENSG00000202360, ENSG00000253633, ANGPT1, LOC101927413, AC084114.1,
ENSG00000254247, AC103718.1, LY6E, ENSG00000247317, GLI4, SACK1H, IQANK1, SCRIB, ADCK5, C8orf33, AL513412.1, ENSG00000288876, ADAMTSL1, NUDT2, KIF24, ENSG00000232983, SIGMAR1, STOML2, GLIPR2, ENSG00000288571, TRMT10B, ENSG00000255872, CNTNAP3B, NMRK1, OSTF1,
PCA3, VPS13A, VPS13A-AS1, ENSG00000237529, LOC105376127, FBP1, AL590705.1, ENSG00000254483, SUGT1P4-STRA6LP, XPA, NIPSNAP3B, FSD1L, TMEM38B, SLC31A2, ALAD, RAB14, LRSAM1, AK1, ENSG00000234771, PTGES2, PTGES2-DT, BBLN, MIGA2, AL158151.4, LOC105376292,
ASS1, ENSG00000236658, BARHL1, PAEP, ENSG00000272679, EDF1, TRAF2, MIR4479, ABCA2, LINC02908, ZMYND19, STS, PUDP, MIR4767, PRDX4, MID1IP1, AF241728.2, ENSG00000270069, ELK1, STARD8, RNA5SP507, MIR374A, MIR545, ABCB7, DRP2,
AL035427.1, MORC4, AMMECR1, ENSG00000225046, PHF6, ENSG00000290806, ARHGEF6, MTM1, ENSG00000114374, ENSG00000234620, ENSG00000272438, ACAP3, PUSL1, TAS1R3, ENSG00000233542, ENSG00000289610, C1orf174, AL031848.2, PER3, ENSG00000232208, DFFA, UBIAD1, FBXO44, MIIP, AL109627.1,
UBXN10, EIF4G3, AL031428.1, HTR1D, ASAP3, AL590609.3, IL22RA1, AL445471.2, STMN1, MIR3917, AHDC1, IFI6, SNHG3, ENSG00000231468, AL161638.2, DCDC2B, MNMIP1, TRIT1, TIE1, MIR5584, KLHL27, ENSG00000291138, MKNK1, LOC105378710, RAB3B,
GLIS1, DOCK7, DOCK7-DT, LINC00466, FOXD3, FOXD3-AS1, ALG6, ROR1, ENSG00000238139, GNG12-AS1, AL691520.1, ENSG00000224493, RABGGTB, SNORD45C, RPF1, LINC02609, TGFBR3, ARHGAP29-AS1, SLC44A3, LINC01787, AL445928.2, AL589990.1, AC104506.1, NTNG1, INKA2,
INKA2-AS1, AL390242.1, ENSG00000225650, SLC22A15, VTCN1, TENT5C, TENT5C-DT, SRGAP2C, RUMY2, ENSG00000233586, AC246785.3, POLR3C, RNF115, AC243547.2, ENSG00000234283, VPS72, CELF3, SPRR3, SPRR2D, NUP210L, THBS3, MTX1, GBA1LP, ARHGEF2-AS2, RAB25,
TMEM79, SMG5, GPATCH4, VANGL2, CD84, AL590714.1, FMO9P, ENSG00000234604, SOAT1, MR1, NMNAT2, AL445228.1, ZBTB41, ENSG00000290127, C1orf53, MGAT4EP, CYB5R1, PPFIA4, LAX1, RUMY1, SRGAP2, RASSF5, CR1L, CD46P1, ENSG00000237980,
HLX, HLX-AS1, ENSG00000289142, AL513314.2, AL591895.1, MIXL1, TRIM11-AS1, ABCB10, TRIM67, DISC1-IT1, IRF2BP2, ENSG00000213026, LINC02897, AL356433.1, LOC107984195, LOC105376381, DHTKD1, OLAH, ENSG00000236894, LINC02652, EPC1, ENSG00000233387, ENSG00000288987, ZNF248, ENSG00000236514,
HSD17B7P2, ZNF37BP, ZNF33B, LOC105378268, RASGEF1A, SNORD3J, DEPP1, WASHC2C, ENSG00000290460, DKK1, MIR4676, VDAC2, DLG5, ENSG00000233871, ZCCHC24, NUTM2B-AS1, NUTM2E, LOC642361, AL512662.2, ANXA11, TSPAN14, AC069540.2, MINPP1, MIR4678, ENSG00000286445,
ENSG00000237417, FRA10AC1, PDLIM1, CNNM1, ABCC2, KAZALD1, PDCD4, MIR4295, HABP2, LOC101927692, NSMCE4A, HTRA1, ENSG00000285955, EEF1AKMT2, ENSG00000258539, ABRAXAS2, ADAM12, AL162274.1, GATD1, GATD1-DT, NAP1L4, TRIM68, OR56B1, APBB1, LMO1,
IPO7, RPL21P97, SBF2-AS1, CTR9, GALNT18, ENSG00000254680, ENSG00000254670, SAA1, RNA5SP334, BBOX1, AC110058.1, PRRG4, QSER1, AL135934.1, ENSG00000254853, AP003557.2, LRRC10B, MIR4488, FTH1, ENSG00000279491, INTS5, PLAAT5, LINC02724, RASGRP2, AP000944.1,
FIBP, AP001107.3, AP001107.5, PC, ANKRD13D, ENSG00000254610, ENSG00000290995, ENSG00000255672, CWC15, KDM4D, JRKL, DYNC2H1, CASP4, RNU6-277P, ENSG00000254433, EXPH5, DLAT, ENSG00000254638, APOA5, TMEM25, TTC36-AS1, ENSG00000255239, RN7SL688P, ESAM-AS1, ESAM,
SLC37A2, LINC00942, TEX52, IFFO1, LOC100419928, SLC2A3, AC092112.1, PDE3A, LDHB, ENSG00000285854, ST8SIA1, LINC02955, SOX5-AS1, SSPN, ENSG00000257718, ENSG00000229899, PLEKHA8P1, ANO6, CCDC184, FKBP11, WNT1, DHH-AS1, FMNL3, AQP6, AC068987.2,
TMDD1, ENSG00000285692, AC079313.2, NCKAP1L, PDE1B, ITGA7, AVIL, USP15, MIR6125, SRGAP1, MSRB3, ENSG00000255866, AC107308.1, ENSG00000251301, FRS2, TSPAN8, FAABTP, NAV3, NTS, KITLG, LOC105369885, AC073655.3, CFAP54, AC010205.1, LINC02401,
AC007695.1, PHETA1, ENSG00000257359, MED13L, SPRING1, RNFT2, PLA2G1B, CABP1, ENSG00000279001, LOC124900320, ENSG00000223538, MTRFR, ATP6V0A2, STX2, ULK1, PXMP2, POLE, ENSG00000256632, C1QTNF9, LINC00365, ENSG00000289302, MEDAG, B3GLCT, LINC00547, MTRF1,
ENSG00000271216, DNAJC15, AL137060.3, RNU7-88P, KLF5, ENSG00000223880, SLITRK5, MIR4500HG, STK24, ENSG00000224418, GPR183, ENSG00000287330, NALF1, LIG4, ABHD13, CHAMP1, EGILA, RNASE7, ARHGEF40, HNRNPC, SUPT16H, LOC107984643, ENSG00000259132, BCL2L2-PABPN1, CIDEB,
STXBP6, SEC23A, SEC23A-AS1, FANCM, POLE2, PYGL, RNU6-1291P, CNIH1, PELI2, AL138995.1, ARMH4, GPX2, AL359232.1, PLEKHH1, LOC107984709, ENSG00000239544, PNMA1, LOC100419503, EIF2B2, ENSG00000289918, TSHR, EML5, FOXN3-AS1, MEG3, ENSG00000225746,
AL355836.2, ENSG00000289049, ENSG00000259717, INF2, AL583722.2, AHNAK2, ENSG00000276141, ENSG00000290399, ENSG00000291258, APBA2, ENSG00000215296, LPCAT4, ZNF770, ENSG00000280396, ENSG00000288808, ENSG00000175779, THBS1, RPAP1, ENSG00000259354, LOC105370802, FBN1, FBN1-DT, GLDN, DMXL2, ATOSA,
ENSG00000287500, ONECUT1, LINC03065, ADAM10, ENSG00000286897, VPS13C, ENSG00000259251, ENSG00000289547, APH1B, IGDCC4, ENSG00000273025, ARNT2, ENSG00000260836, SEC11A, ENSG00000259375, ENSG00000173867, AEN, FANCI, MIR9-3HG, MESP1, IQGAP1, ENSG00000272888, NOP35P1, IGF1R, LUNAR1,
MEF2A, PCSK6-AS1, BAIAP3, JPT2, ENSG00000260565, FLYWCH1, ENSG00000289281, CLDN9, ZNF205, OR1F1, ZNF500, AC087190.1, AC109597.2, LINC02186, PKD1P6, AC126763.1, MIR3180-4, AC026401.1, ABCC1, TMC5, CRYM, ZKSCAN2, ZKSCAN2-DT, AC145285.6, AC133550.2,
ATP2A1, TAOK2, MAPK3, AC135050.4, ZNF843, BRD7, ENSG00000261047, AC007491.1, AC010542.2, DYNC1LI2, DYNC1LI2-DT, CBFB, ELMO3, RNU4-30P, MTSS2, ZFHX3-AS1, WWOX, ENSG00000260706, C16orf46-AS1, GSE1-AS1, AC010531.7, ZCCHC14, CPNE7, DOC2B, ENSG00000262708,
YWHAE, RAP1GAP2, RN7SL774P, LOC339166, ENSG00000285471, ALOX12P2, TNK1, MIR4521, KRABD2, RPL26, ENSG00000263809, ENSG00000288750, ENSG00000263648, HS3ST3B1, RN7SL442P, PIGL, LINC02090, AC055811.3, AC007952.4, SNORD3D, LINC02693, LOC124903956, ENSG00000266527, LYRM9, ENSG00000266202,
UNC119, RSKR, AC005726.1, PROCA1, NEK8, ENSG00000263709, TP53I13, ENSG00000290082, MIR365BHG, MYO1D-DT, AC015911.2, RDM1, MRM1, MIR378J, HNF1B, NPEPPSP1, FBXO47, RNA5SP441, ENSG00000264488, KRT19, CNP, AC099811.5, STAT5A, PYY, NAGS,
UBTF, KIF18B, ENSG00000267334, ENSG00000261575, ENSG00000291018, NPEPPS, CDK5RAP3, HOXB13, XYLT2, RSAD1, ENSG00000278863, BCAS3, TBX2, AC005746.2, ENSG00000267280, METTL2A, CYB561, ENSG00000267472, KCNJ2-AS1, SDK2, ENSG00000236770, ENSG00000264659, LLGL2, MRPL38, AANAT,
UBE2O, SEPTIN9-DT, TMC6, BIRC5, LOC124900399, ENSG00000267432, LGALS3BP, AC127496.5, AC110285.5, AC145207.2, ZBTB14, LOC124904242, LOC101927410, AP005264.4, AP002505.1, ZNF519, LINC01444, MIR133A1, RMC1, AC104961.1, KCTD1, DSC2, ENSG00000289833, PSTPIP2, ENSG00000280212,
SKOR2, MBD1, SMAD4, ENSG00000289868, ENSG00000267325, ONECUT2, AC064801.1, SERPINB7, SERPINB2, TMX3, AC009704.3, HSBP1L1, ELANE, CNN2, ADAMTSL5, ENSG00000252408, MIR7-3HG, CRB3, KANK3, PIN1, PIN1-DT, OLFM2, SHFL, S1PR5, ZNF136,
DCAF15, ENSG00000267147, GIPC1, ZNF333, C19orf44, CALR3, TMEM38A, SIN3B, ANKLE1, TMEM221, RPL18A, PDE4C, LSM4, SSBP4, TMEM59L, ENSG00000288837, PBX4, AC020905.1, UQCRFS1, UQCRFS1-DT, ANKRD27, RGS9BP, AC008738.1, AC008738.2, SBSN,
ENSG00000267786, SDHAF1, AC005625.1, RPS16, ENSG00000269460, FBL, ENSG00000187534, ZNF780A, AC005614.1, ENSG00000269749, ACTMAP, SNRPA, AC006213.2, ENSG00000267191, ZNF223, ZNF225-AS1, ZNF225, ZNF112, ENSG00000267173, ZNF285, CEACAM19, LOC124900431, CLPTM1, ENSG00000269151, PTGIR,
ENSG00000267335, CGB1, RRAS, ENSG00000268889, ZNF480, AC010320.3, ZNF888, CNOT3, DNAAF3, LOC124904795, SYT5, ISOC2, ZNF579, ZNF549, ZNF550, ZNF416, ZNF551, ENSG00000269026, ZNF671, ZNF256, CMPK2, RNF144A, ENSG00000223884, KIDINS220, ASAP2,
CYS1, PUM2, AC023137.1, AC012506.2, ADCY3, CENPA, TRIM54, EIF2B4, SNX17, LOC105374378, RNA5SP89, GALNT14, EHD3, ENSG00000223951, ENSG00000227028, LINC02898, ZFP36L2, LINC01126, RN7SL531P, SLC3A1, ENSG00000234690, AC008280.3, ENSG00000225226, AC007100.1, COMMD1,
AC012368.1, CEP68, LINC02245, CNRIP1, TGFA, ANKRD53, PAIP2B, TPRKB, AC073263.2, DNAH6, SH2D6, KCNIP3, CNNM4, REV1, BCL2L11, AMANZI, IL36A, ACTR3, AC110769.2, CLASP1, NIFK-AS1, ENSG00000270815, BIN1, MIR4783, ENSG00000229143,
LINC01931, AC012501.2, GPD2, GALNT5, AC092153.1, COBLL1, AC009495.3, B3GALT1, AC073050.1, FASTKD1, UBR3, AC007405.2, ENSG00000289296, PRKRA, PJVK, CALCRL, ASNSD1, ASDURF, ENSG00000286165, ANKAR, MFSD6, STAT4, MYO1B, MYO1B-AS1, ENSG00000225216,
ZDBF2, RPL9P14, ACADL, LOC124906119, MIR375, NHEJ1, ENSG00000224121, IRS1, COL4A3, TRIP12, FBXO36, RNU1-93P, NMUR1, PDE6D, GBX2, GBX2-AS1, AC084030.1, RNA5SP122, ZCCHC3, RBCK1, AL117335.1, PTPRA, DNAAF9, MAVS, AL356414.1,
SLC23A2, TRMT6, MCM8, ENSG00000286235, MKKS, SLX4IP, PET117, NAA20, FOXA2, CD93, AL078587.1, AL078587.2, TTLL9, ENSG00000285382, PIGU, MYH7B, RBM39, ENSG00000289872, MIR6871, JPH2, UBE2C, MMP9, AL354813.1, NFATC2, ENSG00000215440,
ENSG00000229299, MIR1914, MIR647, MYT1, LOC102724159, LOC102724428, ASMER1, CYYR1-AS1, KRTAP21-3, TIAM1-AS1, SYNJ1, PAXBP1-AS1, ENSG00000279690, DSCR9, B3GALT5, ENSG00000289322, SLX9, LINC01547, SSR4P1, POFUT2, ENSG00000223768, COL18A1, PCBP3, MCM3AP, YBEY,
AC016027.3, IGLVIV-65, ENSG00000253823, IGLVI-42, ZNF280A, ENSG00000253234, ENSG00000226912, ENSG00000230051, TTC28, RASL10A, AP1B1, ENSG00000290778, CASTOR1, SEC14L4, INPP5J, ENSG00000236054, APOL2, H1-0, ENSG00000291015, PDGFB, ENSG00000284431, TEF, PRR5-ARHGAP8, ENSG00000235159, ENSG00000289044
